Compound: CP 226269
Species: Homo sapiens
Database: Probes & Drugs

Targets (8):
- ADRA2A (adrenoceptor alpha 2A): biochemical pActivity 6.4
- ADRA2B (adrenoceptor alpha 2B): biochemical pActivity 6.4
- ADRA2C (adrenoceptor alpha 2C): biochemical pActivity 6.4
- DRD2 (dopamine receptor D2): biochemical pActivity 6.92; cellular pActivity 6.77
- DRD3 (dopamine receptor D3): biochemical pActivity 6.25
- DRD4 (dopamine receptor D4): partial agonist; biochemical pActivity 7.97; cellular pActivity 7.5
- HTR1A (5-hydroxytryptamine receptor 1A): biochemical pActivity 6.7
- OPRK1 (opioid receptor kappa 1): biochemical pActivity 6.52
